DNASE2B (Homo sapiens): relations recorded in curated interaction databases

DNASE2B interacts with ADGRV1 (IntAct/BioGRID) [PMID 26186194, 28514442, 33961781]; AFG2A (BioGRID) [PMID 26186194]; AMD1 (IntAct/BioGRID) [PMID 26186194, 28514442]; ARSA (IntAct/BioGRID) [PMID 28514442, 33961781]; BIRC2 (BioGRID) [PMID 26186194]; CAPN2 (BioGRID) [PMID 26186194]; CECR2 (BioGRID) [PMID 31753913]; CERCAM (IntAct/BioGRID) [PMID 26186194, 28514442]; FAT1 (BioGRID) [PMID 26186194]; FREM2 (BioGRID) [PMID 26186194]; FSTL1 (IntAct/BioGRID) [PMID 26186194, 28514442]; FUT11 (IntAct/BioGRID) [PMID 26186194, 28514442, 33961781]; GALNS (IntAct/BioGRID) [PMID 26186194, 28514442, 33961781]; GALNT7 (BioGRID) [PMID 26186194]; IL17RA (IntAct/BioGRID) [PMID 26186194, 28514442, 33961781]; LAMB1 (BioGRID) [PMID 33961781]; LRP5 (BioGRID) [PMID 33961781]; MANBA (BioGRID) [PMID 26186194]; NAGLU (IntAct/BioGRID) [PMID 28514442]; PASK (BioGRID) [PMID 26186194, 33961781]; PC (BioGRID) [PMID 26186194]; PON2 (IntAct/BioGRID) [PMID 28514442, 33961781]; PPP2R5D (IntAct/BioGRID) [PMID 26186194, 28514442, 33961781]; PPP2R5E (IntAct/BioGRID) [PMID 26186194, 28514442, 33961781]; SP110 (BioGRID) [PMID 31753913].
DNASE2B interacts with SUCO (IntAct/BioGRID) [PMID 26186194, 28514442, 33961781]; TBL3 (BioGRID) [PMID 26186194]; TCTN1 (BioGRID) [PMID 26186194]; TMEM132A (IntAct/BioGRID) [PMID 26186194, 28514442, 33961781]; TMTC3 (BioGRID) [PMID 26186194]; TOR3A (IntAct/BioGRID) [PMID 26186194, 28514442, 33961781]; TRAF2 (BioGRID) [PMID 26186194]; TRAPPC2 (IntAct/BioGRID) [PMID 26186194, 28514442, 33961781]; TRAPPC2B (IntAct/BioGRID) [PMID 26186194, 28514442, 33961781]; TRIM23 (BioGRID) [PMID 35844135]; TRIM24 (BioGRID) [PMID 31753913]; TRIM66 (BioGRID) [PMID 31753913]; TUBA1A (BioGRID) [PMID 26186194]; TUBA4A (IntAct/BioGRID) [PMID 26186194, 28514442]; TUBB3 (IntAct/BioGRID) [PMID 28514442]; TXNDC16 (IntAct/BioGRID) [PMID 28514442]; UBC (BioGRID) [PMID 23314748]; WIPI1 (IntAct/BioGRID) [PMID 26186194, 28514442, 33961781]; YTHDF1 (IntAct/BioGRID) [PMID 26186194, 28514442, 33961781].